Organism: Homo sapiens
Source: Enrichr library DepMap CRISPR GeneDependency CellLines 2023
Set type: genes whose CRISPR knockout reduces the fitness of a cancer cell line
Resource: https://depmap.org/

Genes (543):
AARS2 ABHD11 ABRAXAS1 ACHE ADAT2 ADAT3 ADPRS AGPAT1 AIF1L AIFM1 AKIRIN1 AKR7A3 ALDH1L1 AMBRA1 AMY2A ANGPTL6 ANKRA2 ANP32E APC AQP10 ARHGAP1 ARL4D ARMC5 ASCC2 ASCC3
ASCL1 ASF1A ATP1B3 ATP2B4 ATP5MC1 ATP5PF BCL2 BCS1L BEND3 BIRC6 BLM BNIP3 BRK1 C1D C1orf74 C3orf62 CA5A CAD CAMLG CARM1 CBX2 CCNF CDC42SE1 CDIN1 CDK10
CDK6 CEBPD CENPF CENPP CENPX CEP131 CEP135 CEPT1 CHKA CHMP1A CHTF18 CHTOP CIAO2A CIMIP2A CITED4 CIZ1 CLINT1 CLK2 CLTCL1 CNOT9 COA5 COA7 COASY COG2 COMMD8
COQ2 COQ7 CORO6 COX11 COX14 COX18 COX4I1 COX5B COX6B1 CTBP2 CTXN1 CUL2 CYB5R3 CYC1 DARS2 DDA1 DEPDC1 DHODH DHRS2 DIP2B DIPK1A DIS3L DMRTA2 DNAH2 DNAJA1
DOCK6 DOLK DOLPP1 DPH2 DPH6 DPY19L4 DSTN DYNLT5 EBF3 ECHDC2 EHD1 EHMT2 EIF3K ELOF1 EMC1 EMC4 ENPP7 EP300 EPC1 EPC2 EPOP ERAL1 ERCC6L EXTL2 F3
FAAP100 FAAP24 FAF2 FAHD1 FAM110B FAM229A FAM50A FARS2 FBLIM1 FBXL6 FBXO22 FBXO43 FCMR FDFT1 FDX1 FERMT2 FH FOLH1 FOXN4 FPGS FURIN GANAB GATA2 GATAD2A GATB
GDF1 GET1 GET4 GIPC3 GJA8 GLRX5 GRN GTSE1 H1-7 H2AC25 H2AC8 H3C11 H4C7 HAP1 HAPLN2 HAPLN4 HAPSTR1 HARS2 HCN2 HECTD3 HEMK2 HEXIM1 HIGD2A HJV HNRNPA1L2
HOXC5 HOXD13 HRH3 HS6ST3 HSD17B10 HSP90AB1 HSPA14 HYAL2 HYDIN IBA57 ICAM5 IER3 IGF1R IL12RB2 IMPDH2 INO80E INS INTS13 INTS15 IPPK IRS2 ISCA1 ISL1 ITGA2B ITGAV
JPH1 JPH4 KAT2A KBTBD3 KCNK4 KDM5C KDM8 KEAP1 KIF15 KIF20B KIF22 KLHL25 KMT5B KNTC1 KRAS KRT31 KRT80 KRTAP19-3 KRTAP5-3 KXD1 LARS2 LDB1 LIN28B LIN54 LIN9
LMNB2 LMO4 LRAT LRP1B LRRC37A2 LSM12 LSM14A LST1 LTB4R MAEA MAF1 MAFG MANEAL MAP1LC3B MAP6 MARCHF9 MDH2 MEAF6 MED10 MED19 MED24 MED25 MED7 MEIOC METTL1
METTL17 MEX3A MFSD11 MIIP MIP MIPEP MLX MMGT1 MNT MPPE1 MRE11 MRM2 MRPL1 MRPL12 MRPL13 MRPL14 MRPL15 MRPL16 MRPL17 MRPL18 MRPL24 MRPL3 MRPL44 MRPL58 MRPL9
MRPS18B MRPS26 MRPS28 MRPS30 MRPS6 MT1G MT1X MTERF3 MTG1 MTIF2 MTO1 MTRF1L MYBPHL MYL2 MYL4 MZF1 MZT2A NAA35 NACA2 NAGLU NDE1 NDUFA13 NDUFA2 NDUFA6 NDUFA8
NDUFAF3 NDUFAF4 NDUFAF6 NDUFB4 NDUFB5 NDUFB6 NDUFB8 NDUFS1 NDUFS2 NDUFS3 NDUFS7 NDUFV1 NEO1 NFATC2IP NGRN NISCH NOA1 NOX1 NPB NPC1L1 NR2C2AP NTAN1 NUDT16L1 NUTM2A NXT1
OR4C46 OR4K1 OR7C2 ORC3 OTP PACSIN3 PAIP1 PALB2 PARS2 PBX2 PCDHGA1 PCDHGC3 PCSK9 PDCL3 PDE4B PDHA1 PDSS1 PEX1 PGLS PHF12 PHF21A PHOX2A PIGY PIK3CA PLAC8L1
PLEKHM1 PNKP POLE3 POLG POMT1 POT1 PPA2 PPCDC PPCS PPM1N PRDM10 PRDX2 PRORP PRPF39 PRR15L PRUNE1 PSMD10 PTBP1 PTCD1 PTK2 PTMS PUM1 PXN PYM1 PYURF
RAB30 RABL2A RANBP1 RARS2 RASA4 RBM10 RBM12 RBM5 RCC1L RCOR2 REEP2 RER1 REXO2 RHBDF1 RHOF RMI2 RNF123 RNF168 RPIA RPL41 RPP25L RPRD1B RPRD2 RPUSD3 RTRAF
SCAF1 SCAF8 SCFD2 SCG5 SCNM1 SCO2 SCYL1 SDHB SEPHS2 SEPSECS SERF2 SERPING1 SETDB1 SGCE SINHCAF SLC19A3 SLC25A10 SLC25A19 SLC25A26 SLC25A33 SLC25A41 SLC25A42 SLC25A5 SLC2A1 SLC30A7
SLC30A9 SLC38A2 SLC39A10 SLC44A3 SLX9 SMARCA4 SMARCD1 SMARCD2 SMG8 SMIM7 SMO SMS SNAP29 SNRPA SOWAHC SOX11 SPCS1 SQLE SRD5A3 SSBP1 SSBP3 SSH1 ST6GAL2 STAG2 STAMBP
STARD7 STAT5A STPG2 STRC STT3A SUGP2 SUZ12 TADA1 TAF5L TAF6L TAFA3 TCERG1 TECR TEDC2 TEN1 THAP12 THAP3 THRAP3 THRSP THUMPD1 TIMMDC1 TK1 TKT TMED5 TMEM121B
TMEM230 TMX1 TNN TOR1AIP2 TOR2A TOR4A TPK1 TRAPPC14 TRAPPC2L TRIM45 TRIR TRNAU1AP TRUB2 TSC22D2 TSEN34 TSFM TSLIG3B TSPYL5 TSSK1B TSSK4 TUBE1 TWF1 TXNRD1 UBAP1L UBAP2L
UBE2H UBE2S UBE2Z UBR5 UMPS UQCC1 UQCC3 UQCR10 UQCRB UQCRQ USF2 USP24 UXS1 VKORC1L1 VPS16 VPS37C VPS45 VPS54 WARS2 WASHC3 WASHC5 WDR26 WDR4 WDR73 WDR83OS
WDTC1 WSB2 XRCC2 YJEFN3 YPEL1 YPEL3 YTHDF2 ZC3HAV1 ZFP36L2 ZMIZ1 ZMYND8 ZNF143 ZNF174 ZNF217 ZNF236 ZNF579 ZNRD2 ZW10

Gene list: NMB
